GO term: DUBm complex
Species: Sus scrofa
Database: Gene Ontology annotations
Description: A protein complex that forms part of SAGA-type complexes SAGA and SLIK, and mediates deubiquitination of histone H2B. In S. cerevisiae, the DUBm consists of the proteins Ubp8p, Sgf11p, Sus1p, and Sgf73p.
Identifier: GO:0071819
Synonyms: deubiquitinating module; deubiquitination module
Parent terms: is a nuclear protein-containing complex
Aspect: cellular component
Evidence codes: IBA biological aspect of ancestor; IEA electronic annotation

Genes annotated directly (2):
- ATXN7L3 (ataxin 7 like 3): part of, IBA; IEA
- ENY2 (ENY2 transcription and export complex 2 subunit): part of, IBA; IEA
